# Idiopathic thrombocytopenic purpura

Organism: Homo sapiens
Source: Enrichr library Rare Diseases GeneRIF Gene Lists
Set type: genes associated with a disease
Resource: https://www.ncbi.nlm.nih.gov/gene/about-generif

Genes (181):
IL1RN, HLA-DRB3, NOTCH1, CXCL8, TLR5, IL22, CD3G, BMI1, IL18, IL23A, SELP, ITGA2B, ACP5, PDCD1, IL6, EPG5, CD72, IL4R, IDO1, HIF1A, TNFSF13, MYH9, CP, GZMA, TBX21,
TNFRSF13C, HSPD1, GATA3, MIR125A, MIR130A, PTEN, CX3CR1, CXCL11, RHD, ZAP70, GATA4, GP9, BAX, CFLAR, LEP, PTPRJ, SIAH2, CSF2, IL9, TLR4, CXCL10, TGFBR1, IL11, IL4, AHCY,
IFNG, ITGB3, VNN1, IGHG1, CXCR4, KIR2DS5, DLL1, TNF, SBF2, IL18R1, MPL, TLR2, HLA-B, GZMB, TGFB1, ITGAL, FCGR2C, HLA-G, VWF, IL33, DNMT3A, JAG1, ADAM10, FCGR2B, VEGFA,
MBD4, STIM1, FGF2, TNFRSF13B, ITGA4, IL23R, ITGB1, KIR2DS2, ACP1, HAVCR2, FCGR2A, CSF1R, FASLG, HOXB4, NRAS, IL17F, LTA, ADAMTS13, THPO, TIMP3, GGH, FAS, IL18BP, IDS, IL1B,
PTPN22, POMC, HES1, NEU1, CCL2, IL27, MS4A1, HLA-DQB1, HLA-DRB1, EBF3, GP1BA, IL17A, MICA, GATA2, STAT1, CRP, PDGFB, EBI3, TLR9, MIR146A, HLA-DRB4, FCGR3A, TGFBR2, CNR2, PPARG,
PRF1, FKBP5, TUBB1, TNFSF13B, DNMT3B, HOXA9, BAD, NLRP3, IGKC, APOH, DNMT3AP1, FOXP3, JAK2, NOTCH3, IFNG-AS1, FCGR1A, IKBKG, ASGR1, IL10, CXCR3, NR3C1, STAT3, IL2, MEG3, TNFAIP3,
MIF, EZH2, TCL1A, CD40LG, CASP3, TNFSF10, LAIR1, CSF3, IL13, ABCB1, NOTCH2, PRAME, MBD2, CD86, NIPBL, IL21, CTLA4, CXCL12, WAS, CXCL16, KIR2DL2, IL12A, RUNX1, TLR7, MIR155,
CD274, CD80, HLA-A, TUBB, IL7, VDR
